# Charcot-Marie-Tooth disease X-linked recessive 5

Organism: Rattus norvegicus
Source: Rat Genome Database disease ontology annotations
Evidence codes: ISO sequence orthology

A Charcot-Marie-Tooth disease X-linked that has material basis in loss-of-function mutation in the PRPS1 gene on chromosome Xq22.

Genes annotated directly (1):
- Prps1 (phosphoribosyl pyrophosphate synthetase 1): ISO from CTD; ISO from OMIM; ISO from ClinVar PMID:17701900

Identifier: DOID:0110210
Synonyms: CMT5X; CMTX5; Familial opticoacoustic nerve degeneration and polyneuropathy; Optic atrophy, hearing loss, and peripheral neuropathy, autosomal recessive; Optic atrophy, neural deafness, and distal neurogenic amyotrophy; Optic atrophy, polyneuropathy, and deafness
Parent terms: is a Charcot-Marie-Tooth disease type X; is a cortical deafness; is a X-linked recessive disease; is a Hereditary Optic Atrophies; is a atrophic muscular disease
